GO term: dioxygenase activity
Species: Macaca mulatta
Database: Gene Ontology annotations
Description: Catalysis of the incorporation of both atoms of molecular oxygen (O2) into the substrate.
Identifier: GO:0051213
Parent terms: is a oxidoreductase activity
Child terms with annotated genes: oxidoreductase activity, acting on single donors with incorporation of molecular oxygen, incorporation of two atoms of oxygen (23); 2-oxoglutarate-dependent dioxygenase activity (72)
Aspect: molecular function
Evidence codes: IEA electronic annotation

Genes annotated directly (1):
- ALKBH3 (alkB homolog 3, alpha-ketoglutarate dependent dioxygenase): enables, IEA

Further genes annotated to more specific terms (94):
A0A1D5QI20, A0A5F7ZXV8, ADI1, ADO, ALKBH1, ALKBH2, ALKBH4, ALKBH5, ALKBH6, ALKBH7, ALKBH8, ALOX12, ALOX12B, ALOX15, ALOX5, ALOXE3, ASPH, BBOX1, BCO1, BCO2, CDO1, EGLN1, EGLN2, EGLN3, ETHE1,
FTO, HAAO, HGD, HIF1AN, HPD, HPDL, HR, HSPBAP1, IDO1, IDO2, JMJD4, JMJD6, JMJD7, KDM1A, KDM2A, KDM2B, KDM3A, KDM3B, KDM4A, KDM4B, KDM4C, KDM4D, KDM5A, KDM5B, KDM5C,
KDM5D, KDM6A, KDM6B, KDM7A, KDM8, LOC713683, METTL3, METTL4, OGFOD1, OGFOD2, OGFOD3, P3H1, P3H2, P3H3, P4HA1, P4HA2, P4HA3, P4HB, P4HTM, PHF2, PHF8, PHYH, PHYHD1, PIR, PLA2G4B,
PLOD1, PLOD2, PLOD3, PTGS1, PTGS2, RAD23A, RAD23B, RIOX1, RIOX2, RPE65, RSBN1, TDO2, TET1, TET2, TET3, TMLHE, TYW5, USP30, UTY
